Organism: Rattus norvegicus
Source: Gene Ontology annotations
Aspect: biological process
Evidence codes: IEA electronic annotation; ISO sequence orthology

Genes annotated directly (1):
- Gmnn (geminin, DNA replication inhibitor): involved in, IEA; ISO

GO term: negative regulation of mitotic DNA replication initiation
Any process that stops, prevents or reduces the frequency, rate or extent of DNA replication initiation involved in mitotic DNA replication.
Identifier: GO:1903467
Synonyms: down regulation of DNA replication initiation involved in mitotic cell cycle DNA replication; down regulation of DNA replication initiation involved in mitotic DNA replication; down-regulation of DNA replication initiation involved in mitotic cell cycle DNA replication; down-regulation of DNA replication initiation involved in mitotic DNA replication; downregulation of DNA replication initiation involved in mitotic cell cycle DNA replication; downregulation of DNA replication initiation involved in mitotic DNA replication
Parent terms: is a negative regulation of DNA-templated DNA replication initiation; is a negative regulation of mitotic cell cycle DNA replication; is a regulation of mitotic DNA replication initiation
Regulates: negatively regulates mitotic DNA replication initiation
